microRNA set: negative regulation of chemotaxis (GO:0050922)
Species: Mus musculus
Database: miEAA, GO Annotations indirect mature

microRNAs (24):
- mmu-miR-465c-3p
- mmu-miR-465a-3p
- mmu-miR-290a-5p
- mmu-miR-665-3p
- mmu-miR-743a-3p
- mmu-miR-3108-5p
- mmu-miR-743b-3p
- mmu-miR-3089-5p
- mmu-miR-706
- mmu-miR-1958
- mmu-miR-139-5p
- mmu-miR-362-5p
- mmu-miR-465b-3p
- mmu-miR-10a-5p
- mmu-miR-3082-5p
- mmu-miR-5101
- mmu-miR-1195
- mmu-miR-669m-3p
- mmu-miR-5135
- mmu-miR-804
- mmu-miR-10b-5p
- mmu-miR-339-5p
- mmu-miR-292a-5p
- mmu-miR-467f
